# D-xylose metabolic process

Organism: Mus musculus
Source: Gene Ontology annotations
Aspect: biological process
Evidence codes: IEA electronic annotation

The chemical reactions and pathways involving D-xylose, a naturally occurring plant polysaccharide.

Genes annotated directly (2):
- Uxs1 (UDP-glucuronate decarboxylase 1): involved in, IEA
- Xylb (xylulokinase homolog (H. influenzae)): involved in, IEA

Further genes annotated to more specific terms (1):
- Dhdh (dihydrodiol dehydrogenase)

Identifier: GO:0042732
Synonyms: D-xylose metabolism
Parent terms: is a pentose metabolic process
Child terms with annotated genes: D-xylose catabolic process (1)
